Dref (DNA replication-related element factor) (part 1 of 3)
Drosophila melanogaster, TFLink, small- and large-scale evidence

Targets (6964):
0670, 1, 11, 128up, 14-3-3epsilon, 14-3-3zeta, 140up, 18w, 18w-RA, 3, 312, 5PtaseI, a, a10, a6, AANATL2, Aatf, Aats-gly-RB, Aats-lys-RC, ab, Abca3, Abcd3, Abd-B, Abi, Abl,
Abp1, abs, Ac13E, Acadvl, ACAT, Acat1, Acbp1, ACC, AcCoAS, Ace, Acf, achi, acj6, Ack, Acn, Acox3, Acp24A4, Acp29AB, Acp32CD, Acp33A, Acp36DE, Acp53C14a, Acp53C14c, Acp65Aa, Acph-1,
Acsl, Acsl-RA, ACSL1, Acsx1R, Acsx2, Act42A, Act5C, Actbeta, Actn3, ACXD, Acyp2, Ada, Ada2a, Ada3, Adar, Adat1, Adf1, Adgf-B, Adh, Adhr, AdipoR, Adk2, Adsl, Adss, Aduk,
Ae2, Aef1, Afg3l2, aft, Afti, Ag5r, AGBE, AGBE-RA, AgmNAT, ago, AGO1, AGO2, AGO3, Agpat1, Agpat2, Agpat4, Agps, agt, Ahcy, AIMP1, AIMP3, ais, Ak3, Ak6, Akap200,
aKap4, AkhR, akirin, Akr1B, Akt, al, Aladin, Alas, alc, Ald1, Aldh, Aldh-III, Aldh-III-RE, Aldh-III-RI, Aldh-RA, Aldh7A1, Alg1, Alg11, Alg13, Alg14, Alg2, Alg3, Alg7, Alg9, Alh,
Alh-RI, Alhambra, alien, ALiX, AlkB, Alms1a, Alp1, Alp10, Alp11, Alp12, Alp13, Alp9, alph, alph-RE, alpha-catenin-related-RA, alpha-Catr, alpha-Est1, alpha-Est7, alpha-Man-Ia, alpha-Man-Ib, alpha-Man-IIa, alpha-Man-IIb, alpha-PheRS, alpha-Spec, alpha4GT1,
alphaKap4, alphaSnap, alphaTub84B, alphaTub84D, Alr, AlstR-RB, alt, amd, amn, AMPdeam, Amph, AMPKalpha, amx, ana, ana1, ana2, ana3, Ance, Ance-2, Andorra, angel, Ank2, Ank2-RH, Ankle2, anne,
anon-WO0140519.217, anon-WO0172774.138, anox, Anp, Anp32a, Ant2, Antp, AnxB10, AnxB11, AnxB9, aop, Aos1, AOX1, AOX2, ap, AP-1-2beta, AP-1gamma, AP-2alpha, AP-2mu, AP-2sigma, Apc, aPKC, Apl, apolpp, APP-BP1,
Appl, Aps, apt, apt-RB, Apt1, AQP, aqz, ara, aralar1, Arf1, Arf4, Arf6, ArfGAP1, ArfGAP3, Arfip, Arfrp1, Argk1, Argk2, Argp, ArgRS, ArgRS-m, ari-1, ari-2, Arl2, Arl4,
Arl5, Arl8, arm, armi, Arms, Arp1, Arp10, Arp3, Arp53D, Arpc1, Arpc2, Arpc3B, Arpc4, arr, Art4, Art7, Art8, Arts, arx, Asap, Asator, Asciz, asf1, ash1, ash2,
asl, AsnRS, AsnS, asp, Asph, ASPP, AspRS, AspRS-m, asrij, ast, AstA-R1, AstA-R2, AstC, Asx, Atac1, ATbp, Ate1, Atf-2, Atf3, Atf6, Atg1, Atg12, Atg13, Atg14, Atg16,
Atg17, Atg18a, Atg18b, Atg3, Atg4a, Atg5, Atg6, Atg8a, Atg8b, Atg9, atl, atms, ato, Atox1, ATP6AP2, ATP7, ATP8A, Atpalpha, ATPCL, ATPsynB, ATPsynbeta, ATPsynC, ATPsynCF6, ATPsynD, ATPsynE,
ATPsynF, ATPsyngamma, ATPsynO, AttC, Atu, Atx2, Atxn7, aurA, aus, aux, ave, awd, Axn, Axs, Axs-RB, Axud1, az2, B-H2, B4, B52, b6, bab2, babo, Bacc, baf,
bai, Baldspot, ball, bam, Bap111, Bap170, Bap55, Bap60, bard, bark, barr, baz, bb8, bbc, bbc-RB, bbg, bbg-RC, BBIP1, BBS1, BBS1-RA, bbx, bc10, Bcat, bcd, BcDNA,
BcDNA.GH02340, BcDNA.GH02439, BcDNA.GH02712, BcDNA.GH03108, BcDNA.GH04637, BcDNA.GH06032, BcDNA.GH06193, BcDNA.GH07466, BcDNA.GH07921, BcDNA.GH08789, BcDNA.GH09358, BcDNA:AT09463, BcDNA:LD21794, BckdhA, BCL7-like, bdg, bdl, Bdp1, bdwf, BEAF-32, BEAF-32-RA, beag, beat-Ia, beat-Ia-RA, beat-Ic,
beat-IIIc, beat-Va, beat-VII, beat-VII-RD, beg, bel, Bem46, ben, bero, Bet3, Bet5, beta'COP, beta-Man, beta-PheRS, beta4GalNAcTA, beta4GalNAcTB, beta4GalT7, betaCOP, betaggt-I, betaGlu, betaNACtes3, betaNACtes6, betaTub56D, betaTub60D, Bfc,
Bhmt, bi, bib, bic, BicC, BicD, Bicra, bif, Bin1, bin3, bip1, bip2-RA, Bka, bl-RB, Blos1, Blos2, Blos4, blot, blot-RB, blot-RC, blp, blw, BNIP3, bnl, bocks,
BOD1, boi, boi-RD, BomBc1, BomS1, BomT1, bon, bond, bonsai, Boot, bora, BORCS6, BORCS7, borr, botv, BoYb, br, brat, Brca2, Brd7-9, Brd8, Bre1, brk, Brms1, Bro,
brp, brp-RF, Brr2, bru-2-RE, bru-3-RA, bru2, bru3, Bruce, Bruce-RA, brv3, BRWD3, bs, bsf, Bsg, BTBD9, BtbVII, BthD, Btk, btn, btn-RA, Btnd, btsz, btz, btz-RB, Bub1,
Bub3, BubR1, Buffy, bug, Bug22, BuGZ, bumpel, bun, bur, bur-RA, bves, bw, bwa, Bx, Bx42, by, byn, bys, c(3)G, c11.1, c12.1, c12.2, C3G, ca, CaBP1,
cac, cactin, cad, Cad74A, Cad87A, Cad96Ca, CadN, CadN2, Cadps, Caf1-105, Caf1-105-RA, Caf1-180, Caf1-180-RB, Caf1-55, CAH16, CAH8, CAHbeta, cal1, CalpA, Calr, Cals, Calx, Cam, CaMKII, Camp,
Camta, cana, CanA-14F, CanB, CanB2, Cand1, CAP, Cap-D2, Cap-D3, Cap-D3-RA, Cap-G, Cap-H2, Cap-H2-RB, Cap-RA, Caper, Capr, capt, capu, car, CASK, cass, Cat, cav, caz, cbc,
Cbl, Cbp80, Golgin97, ccb, Ccdc114, Ccdc56, Ccdc58, Ccdc85, CCHa1, CCHa1-R, CCHa2, CCHa2-R, CCKLR-17D3, Ccm3, Ccp84Ac, Ccp84Af, CCT1, CCT2, CCT3, CCT4, CCT6, CCT7, CCT8, Ccz1, CD98hc,
Cda5, CDase, Cdc14, Cdc27, Cdc37, Cdc42, Cdc5, Cdc50, Cdc6, Cdc7, Cdep, cdi, cdi-RA, Cdk2, CDK2AP1, Cdk4, Cdk5alpha, Cdk7, Cdk8, Cdk9, cdm, Cds, CecC, ced-6, CenB1A,
cenB1A-RB, CenG1A, Cep135, Cep290, Cep97, Cerk, cert, cerv, Cf2, Cfp1, Cftr, cg, cg-RF, CG10011, CG10019, CG10026, CG10035, CG10035-RA, CG10041, CG10057, CG10064, CG10064-RA, CG10068, CG10077, CG10081,
CG10089, CG10098, CG10104, CG10137, CG10139, CG10151, CG10151-RD, CG10165, CG10171, CG10175, CG10175-RC, CG10177, CG10186-RA, CG10194, CG10195, CG10211, CG10222, CG10232, CG10237, CG10237-RC, CG1024, CG10249-RJ, CG10254, CG10257, CG10260-RB,
CG10265-RB, CG10286, CG10311, CG10324, CG10332, CG10339, CG10340, CG10343, CG10344, CG10344-RA, CG10347, CG10348, CG10353, CG10353-RD, CG10355, CG10359, CG10366, CG10373-RA, CG10375, CG10376, CG10383, CG10405, CG10433, CG10435, CG10444,
CG10445, CG10462, CG10466, CG10467, CG10467-RA, CG10470, CG10477, CG10477-RA, CG10494, CG10512, CG10512-RA, CG10516, CG10527, CG10543, CG10543-RC, CG10551, CG10555, CG10560, CG10561, CG10565, CG10576, CG10581, CG10587, CG10587-RB, CG10588,
CG10588-RA, CG10589, CG10600, CG10602, CG10631, CG10646, CG10651, CG10654, CG10663, CG10669, CG10680, CG10713, CG10731, CG10731-RA, CG10737, CG10738, CG10738-RA, CG1074, CG10803, CG10809, CG10854, CG10859, CG10866, CG10872, CG10874,
CG10874-RB, CG10898, CG10904, CG10914, CG10918, CG10919, CG10947, CG10948, CG10948-RB, CG10949, CG10959, CG10962, CG10969, CG10984, CG10984-RB, CG1103, CG11030, CG11034, CG11044, CG11050, CG11052, CG11076, CG11089, CG11095, CG11109,
CG11110, CG11122, CG11123, CG11125, CG11127, CG11131, CG11138-RC, CG11149, CG11151, CG1116, CG11164, CG11164-RA, CG11168, CG11168-RA, CG11178, CG11180, CG11180-RA, CG11191, CG11198-RA, CG11200, CG11247, CG11271, CG11279, CG11279-RA, CG11298,
CG11317, CG11333, CG11350, CG11350-RB, CG11352-RD, CG11353, CG11357, CG11360, CG11362, CG11367, CG11374, CG11374-RB, CG11378, CG11396, CG11398, CG11403, CG11406, CG11409, CG11413, CG11414, CG11417, CG1142, CG11444, CG11456, CG1146,
CG11474, CG11475, CG11504-RA, CG11523, CG11537, CG11537-RA, CG11555, CG11560, CG11560-RA, CG11562, CG11586, CG11593, CG11597, CG11597-RA, CG11608, CG11608-RA, CG11617, CG11638, CG11638-RA, CG11655, CG11658, CG11664, CG11664-RA, CG11674, CG11679,
CG11682, CG11686, CG11693, CG11693-RA, CG11694, CG11698, CG11699, CG11703, CG11714, CG1172, CG11737, CG11756, CG11760, CG11776-RA, CG11777, CG11777-RA, CG11779, CG11779-RA, CG11779-RB, CG11788, CG11790, CG11791, CG11807, CG11808, CG11811,
CG11815, CG11825, CG11828, CG11838-RB, CG11839, CG11839-RA, CG11842, CG11844-RB, CG11857, CG11858, CG11859-RA, CG11870-RC, CG11872-RA, CG11873-RA, CG11882, CG11883, CG11885, CG11892, CG11898, CG11898-RB, CG11920, CG11951, CG11951-RA, CG11961, CG11963-RB,
CG11964, CG11970, CG11975, CG11977, CG11980, CG11983, CG12003, CG12010, CG12010-RB, CG12036, CG12047, CG12054, CG12057, CG12065, CG12075, CG12078, CG12081, CG12099, CG12104, CG12112, CG12115, CG12121, CG12123, CG12133, CG12155,
CG12159, CG12159-RA, CG12170, CG12171, CG12182, CG12194, CG12204, CG12211, CG12213, CG12213-RB, CG12219, CG12236, CG12237, CG12241, CG12256, CG12258, CG12290, CG12299, CG12301, CG1231, CG1233, CG12338-RA, CG1236, CG12379, CG12391,
CG12395, CG12433, CG12448, CG12464, CG12470, CG12477, CG12490, CG12490-RA, CG12493, CG12499, CG12506, CG12517, CG12517-RA, CG12520, CG12522, CG12522-RA, CG12523, CG12576, CG12605, CG12605-RC, CG12607, CG12607-RC, CG12608, CG12609, CG12617,
CG12617-RA, CG12641-RA, CG1265, CG12659, CG12698, CG12702, CG12713, CG12728, CG1273, CG12730, CG12746, CG1275, CG12765-RA, CG12766, CG12768, CG12772-RA, CG12773, CG12783, CG12811, CG12818, CG12848, CG12849, CG12851, CG12863, CG12863-RA,
CG12896, CG12901, CG12901-RC, CG12926, CG12929, CG12929-RA, CG12929-RB, CG12950-RA, CG12963, CG12963-RB, CG12963-RD, CG12974, CG12977-RA, CG12985, CG12986, CG12991, CG12998, CG13001, CG13002, CG13005, CG13008, CG13014, CG13026, CG13029, CG13044,
CG13045, CG13046, CG13056, CG13062, CG13067, CG13078, CG13084, CG13084-RA, CG13085, CG13086, CG13087-RA, CG13088, CG13088-RA, CG1309, CG13097, CG13113, CG13113-RA, CG13123, CG13148, CG13151, CG13151-RA, CG1316, CG13160, CG13160-RA, CG1317,
CG13177, CG13185, CG13192, CG13193, CG13202, CG13202-RA, CG13204, CG13216, CG13220, CG13248, CG13280, CG13287, CG13287-RA, CG13308, CG13319, CG13324, CG13325, CG13326, CG13334, CG13339, CG13339-RA, CG13344, CG13344-RA, CG13365, CG13366-RB,
CG13372, CG13373, CG13398, CG13403, CG13403-RA, CG13409, CG13426, CG13445, CG13445-RA, CG13454, CG13484, CG13501, CG13526, CG13526-RA, CG13528, CG13531, CG13532, CG13551, CG13560, CG13560-RA, CG13564, CG13569, CG13575, CG13575-RA, CG13579,
CG13581, CG13585, CG13599, CG1360, CG13603, CG13612, CG13623, CG13627, CG13630, CG13640, CG13653, CG13653-RA, CG13654, CG13667, CG13667-RB, CG13671, CG13674, CG13675, CG13675-RB, CG1368, CG13689, CG13692, CG13698, CG13707, CG1371,
CG13711, CG13712, CG13724, CG13733, CG13733-RA, CG13743, CG13748, CG13751, CG13760, CG13760-RB, CG13762-RB, CG13766, CG13775, CG13775-RA, CG13784, CG13800-RA, CG13801, CG13810, CG13810-RA, CG13841, CG13850, CG13868, CG13876, CG13876-RA, CG13877,
CG13877-RA, CG13886, CG13893, CG13896, CG13905-RA, CG13912, CG13917, CG13919, CG13928, CG13933, CG1394, CG13946, CG13949, CG13955, CG13966-RA, CG13970, CG13970-RA, CG13972, CG13978, CG13982, CG13984, CG13996, CG13998, CG13998-RA, CG13999,
CG14013, CG14014, CG14017, CG14036, CG14036-RA, CG14050, CG14053, CG14053-RA, CG14070, CG14072, CG14085, CG14095, CG14102, CG14102-RA, CG14103, CG14104, CG14106, CG14111, CG14111-RA, CG14115, CG14120, CG14125, CG14125-RA, CG14130, CG14135,
CG14153, CG14154, CG14154-RB, CG1416, CG14160, CG14183, CG14186, CG14194, CG14195, CG14196, CG14200, CG14200-RA, CG14205, CG14207, CG14207-RA, CG14210, CG14220, CG14223, CG14232, CG14235-RA, CG14244, CG14245, CG14252, CG14257, CG14265,
CG14269, CG14275, CG14285, CG14292, CG14292-RA, CG14312, CG14313, CG14313-RA, CG14315, CG14321, CG14321-RA, CG14322, CG14339, CG14340, CG14340-RA, CG14341, CG14353-RA, CG14384, CG14395, CG14400, CG14401, CG14402, CG14406, CG14406-RA, CG14408,
CG14408-RC, CG14411, CG14414, CG14427, CG14431, CG14434, CG14435, CG14438-RB, CG14442, CG14442-RA, CG14446-RA, CG14450, CG14450-RA, CG14452, CG14478, CG14480, CG14490, CG14499, CG14507, CG14507-RC, CG14511, CG14543, CG14545, CG14561, CG14570,
CG14606, CG14609, CG14610, CG14624, CG14629, CG1463, CG14635, CG14635-RA, CG14641, CG14644, CG14646, CG14647, CG14655, CG14656-RA, CG14657, CG14667, CG14671, CG1468, CG14693, CG14696, CG14696-RA, CG14710, CG14711, CG14712, CG14720,
CG14752, CG14762, CG14762-RA, CG14764, CG14764-RA, CG14764-RB, CG14767, CG14767-RB, CG14785, CG14795, CG14796-RA, CG14805, CG14810, CG14814-RA, CG14817, CG14826, CG14834, CG14852, CG14852-RA, CG1486, CG14860, CG14864, CG14864-RA, CG14879, CG14882,
CG14882-RA, CG14893, CG14903, CG14907, CG14907-RB, CG14913, CG1492, CG14929-RA, CG14931, CG14965, CG14966, CG14968, CG14969, CG14971, CG14974, CG14983, CG14990, CG14990-RA, CG14995, CG14995-RC, CG14995-RD, CG15011, CG15012, CG15019, CG15025,
CG15043, CG15046, CG15046-RA, CG15072-RB, CG15073, CG15082, CG15086, CG15111, CG15117, CG15117-RC, CG15118, CG15120, CG15120-RA, CG1513, CG15147, CG15160, CG15165, CG15208, CG15211, CG15213, CG15221, CG15225, CG15226-RA, CG15236, CG15237,
CG15246, CG15247, CG15247-RA, CG15260, CG15260-RA, CG15278, CG15278-RA, CG15279, CG1529, CG15306, CG15307-RA, CG15308, CG15308-RB, CG15317, CG1532, CG15327, CG15335-RB, CG15347, CG15347-RB, CG15351-RA, CG15356, CG15356-RA, CG15365, CG15368, CG15375,
CG15386, CG15412, CG15432, CG15435, CG15439, CG15443, CG15445, CG15450, CG15456, CG15456-RA, CG15459, CG15459-RA, CG15460-RB, CG15460-RC, CG15465, CG15514, CG15517, CG15525, CG15528, CG15533, CG15533-RA, CG15535, CG15536, CG15561, CG15563,
CG15569, CG15601, CG15609-RE, CG15615, CG15625, CG15628, CG15629, CG15639-RA, CG15642, CG15649, CG15650, CG15650-RA, CG15651, CG15676, CG15695, CG15701, CG15706, CG1571, CG15711, CG15715, CG15717, CG15731, CG15731-RA, CG15742, CG15742-RC,
CG15744-RA, CG15747, CG1575, CG15754, CG15754-RA, CG15760, CG15765, CG15780, CG15786-RA, CG15814, CG1582, CG15824, CG15861, CG15864, CG15864-RA, CG15877, CG15881-RA, CG15888, CG15891-RA, CG15892, CG15912, CG15916, CG15923, CG15930, CG1602,
CG1607, CG1622, CG1628, CG1631, CG1632, CG1636, CG1637, CG1638, CG1648, CG1662, CG1663, CG16700, CG1671, CG16711, CG16718-RB, CG16736, CG16736-RA, CG16741, CG16751, CG16753, CG16756, CG1677, CG16786, CG16787, CG16799,
CG16799-RA, CG16804, CG16812, CG16825, CG16833-RB, CG16888, CG16890, CG1690, CG16903, CG16908-RA, CG16936-RA, CG16952, CG16985, CG16986, CG16989, CG16998, CG17002, CG17005, CG17019, CG1703, CG17032, CG17047, CG17047-RA, CG17068, CG17078,
CG17090-RA, CG17105, CG17127, CG17127-RA, CG17142-RB, CG17145, CG17159, CG17193, CG17198, CG17207, CG17209-RC, CG17219, CG17230, CG17234, CG17234-RA, CG17239, CG17249, CG17266, CG17271, CG17292, CG17294, CG17327, CG17328, CG17337-RA, CG17338,
CG17343, CG17344, CG17359, CG1737, CG17370-RC, CG1738, CG17380, CG17385, CG17470, CG17472, CG17490, CG17494-RB, CG17508, CG17508-RA, CG17544, CG17562, CG17568, CG17574, CG17575, CG17597, CG17600, CG17601, CG17612, CG17612-RA, CG17625,
CG17636, CG17636-RA, CG1764, CG17660, CG17664-RA, CG17681, CG17681-RA, CG17689-RA, CG17707, CG17721, CG17734, CG17734-RB, CG17735-RB, CG17740, CG17746, CG17754, CG17754-RA, CG17776, CG17777, CG17777-RB, CG17786, CG17806, CG17816, CG17829-RC, CG17834,
CG17838-RE, CG17838-RF, CG17841, CG17855, CG17928, CG17959, CG17977, CG17985, CG17991, CG18004, CG18004-RA, CG18011, CG18048, CG18065-RA, CG18081, CG1809, CG18094, CG1812, CG18135, CG18135-RA, CG18135-RC, CG18135-RD, CG18136-RA, CG18170, CG18213,
CG18213-RB, CG1824, CG18259, CG18262, CG18269, CG18269-RA, CG18273, CG18278, CG18324, CG18327, CG18343, CG18418, CG18418-RA, CG18428, CG18428-RA, CG1847, CG18480, CG18480-RA, CG1850, CG18518, CG18528, CG18549, CG18568, CG18577, CG18585,
CG18628, CG18641, CG18656, CG18659, CG18659-RA, CG18731, CG18731-RA, CG18735, CG18748, CG18754, CG18765, CG18766, CG18815-RA, CG1902, CG1910, CG1941, CG1943, CG1946, CG1951, CG1958, CG1971, CG1998, CG1999, CG2003, CG2004,
CG2006, CG2017, CG2021, CG2059, CG2076, CG2082, CG2100, CG2116, CG2124, CG2126, CG2129, CG2147, CG2150, CG2159, CG2162, CG2186, CG2201, CG2202, CG2211, CG2217, CG2218, CG2224, CG2225, CG2246, CG2247,
CG2256, CG2258, CG2260, CG2267, CG2280, CG2310, CG2321, CG2493, CG2519, CG2641, CG2656, CG2681, CG2685, CG2694, CG2698, CG2701, CG2765, CG2772, CG2790, CG2794, CG2807, CG2839, CG2852, CG2875, CG2887,
CG2889, CG2906, CG2907, CG2909, CG2921, CG2924, CG2926, CG2938, CG2972, CG2975, CG2991, CG2993, CG30001, CG30002, CG30015, CG30020, CG30047, CG30049, CG30051-RC, CG30056, CG30056-RA, CG30058, CG30059, CG3008, CG30086,
CG30089, CG3009, CG30091, CG30091-RA, CG30096, CG30103, CG30105, CG30108, CG30109, CG30110, CG30120, CG30122, CG30122-RB, CG30156, CG30158, CG30177, CG30182, CG30184, CG30222, CG30265, CG30271, CG30271-RC, CG30271-RD, CG30279, CG30288,
CG30289, CG30325, CG30338, CG30339, CG30346, CG30349, CG30357, CG3036, CG30371, CG30377, CG30377-RA, CG30379, CG3038, CG30380, CG30383, CG30387-RG, CG30389, CG30394, CG3040, CG30403, CG30403-RB, CG30413, CG30413-RA, CG30414-RA, CG30427,
CG30427-RC, CG30460, CG30460-RA, CG30460-RB, CG30461, CG30471-RA, CG30484, CG30484-RA, CG30487, CG30492, CG30492-RE, CG30503, CG3061, CG3065, CG3081, CG3085, CG3088, CG3091, CG31033-RB, CG31033-RE, CG3104, CG31041, CG31041-RA, CG31063, CG31064,
CG31064-RE, CG31075, CG31097-RB, CG31100, CG31103, CG31109, CG31111, CG31120-RB, CG31122, CG31123, CG31125, CG31126, CG31126-RA, CG31141, CG31149-RA, CG31169, CG31169-RB, CG31174, CG31188, CG31195, CG31211, CG31221, CG31222-RA, CG31224, CG31232,
CG31266, CG31279, CG31279-RB, CG31287, CG31287-RA, CG31294, CG31342, CG31347, CG31358, CG31367-RA, CG31368, CG31370, CG31381, CG31381-RA, CG31410-RB, CG31415, CG31418-RA, CG31495, CG31515, CG31515-RA, CG31516, CG31522, CG31522-RD, CG31528, CG31546,
CG31548, CG3156, CG31612, CG31619-RB, CG31626, CG31626-RB, CG3163, CG31637, CG3164, CG31643, CG31650, CG31678, CG3168, CG31681, CG31681-RA, CG31688, CG31729, CG31735, CG31751, CG31759, CG31759-RC, CG3176, CG31763-RA, CG31793, CG31798,
CG31800, CG31808-RC, CG31810, CG3184, CG31875, CG31875-RA, CG31882, CG31886, CG31898, CG31917, CG31921, CG31922, CG31937, CG31937-RA, CG31974, CG3198, CG31998, CG31998-RA, CG32006, CG32017, CG32022, CG32023, CG32023-RA, CG32061, CG32073,
CG32073-RA, CG32086, CG32091, CG32106, CG32106-RA, CG32107, CG32107-RA, CG32133-RA, CG32158, CG32161, CG32163, CG32164-RA, CG32170, CG32181, CG32186, CG32194, CG32195, CG32195-RA, CG32196, CG32221, CG32225, CG32225-RA, CG3223, CG32243, CG3225,
CG32259, CG3226, CG32263-RA, CG32264, CG32264-RB, CG32264-RE, CG32264-RF, CG32267, CG32270-RA, CG32276, CG32277, CG32280, CG32284, CG32301, CG32301-RC, CG32306-RD, CG32313, CG32316, CG32345, CG32365, CG32369, CG32377-RA, CG32409, CG32425, CG32428,
CG32428-RA, CG32436, CG32440, CG32448, CG32452, CG32452-RB, CG32473, CG32473-RA, CG32473-RB, CG32473-RC, CG32521-RA, CG3253, CG32541-RA, CG32547, CG32549-RA, CG32554, CG32572, CG32573, CG32573-RA, CG32576, CG32579, CG32584, CG32601-RA, CG32625, CG32626-RD,
CG32633-RA, CG32638, CG32640, CG32645, CG32647, CG32651, CG32679, CG32679-RA, CG32681, CG32685-RC, CG32686, CG32686-RB, CG32694, CG32694-RB, CG32694-RD, CG32695, CG32700, CG32705, CG32706, CG32708, CG32708-RA, CG32713, CG32717-RA, CG32719, CG32719-RA,
CG32763-RA, CG32767, CG32767-RB, CG3277, CG32772, CG32782-RC, CG32811, CG32811-RB, CG32812, CG32817, CG32817-RA, CG32832, CG32845, CG32845-RA, CG32856, CG32920, CG32944, CG32944-RF, CG32950, CG32955, CG32982, CG33017, CG33017-RB, CG33047, CG33062,
CG33067, CG3308, CG33080, CG33111, CG33116, CG33138-RA, CG33142, CG33144, CG33154, CG33155, CG33170, CG33170-RA, CG33171-RE, CG33172, CG33177, CG33181, CG33181-RD, CG33199, CG33203, CG33217, CG33223, CG33223-RA, CG33226, CG33228, CG33228-RA
